# sorting endosome

Organism: Rattus norvegicus
Source: Gene Ontology annotations
Aspect: cellular component
Evidence codes: IEA electronic annotation; ISO sequence orthology

A multivesicular body surrounded by and connected with multiple tubular compartments with associated vesicles.

Genes annotated directly (3):
- Arhgap1 (Rho GTPase activating protein 1): colocalizes with, IEA | located in, ISO
- Nrp1 (neuropilin 1): located in, IEA; ISO
- Ptpn1 (protein tyrosine phosphatase, non-receptor type 1): located in, IEA; ISO

Genes annotated directly: located in, ISO (4):
Rab5al1 Rab5a Ldlr Kdr

Identifier: GO:0097443
Parent terms: is a endosome
